OMIM Gene-Disease Associations
Organism: Homo sapiens
Source: Harmonizome
Disease- or phenotype-causing gene mutations for heritable human diseases or phenotypes curated from biomedical publications

FGF9 (?multiple synostoses syndrome 3)
HBB (hereditary persistence of fetal hemoglobin)
AIP (pituitary adenoma, acth-secreting)
CD46 ({hemolytic uremic syndrome, atypical, susceptibility to, 2})
MGR2 ({migraine, familial typical, susceptibility to, 2})
GPC3 (wilms tumor, somatic)
MRPS16 (combined oxidative phosphorylation deficiency 2)
SMC1A (cornelia de lange syndrome 2)
MFRP (microphthalmia, isolated 5)
FADD (infections, recurrent, with encephalopathy, hepatic dysfunction, and cardiovasuclar malformations)
PSEN1 (alzheimer disease, type 3, with spastic paraparesis and apraxia)
KARS1 (deafness, autosomal recessive 89)
DFNB71 (deafness, autosomal recessive 71)
FKTN (muscular dystrophy-dystroglycanopathy (congenital with brain and eye anomalies), type a, 4)
MRXSAB (mental retardation, x-linked syndromic, abidi type)
PIK3CA (clove syndrome, somatic)
INSR (diabetes mellitus, insulin-resistant, with acanthosis nigricans)
BCC2 ({basal cell carcinoma, susceptibility to, 2})
PDSS1 (coenzyme q10 deficiency, primary, 2)
GABRG2 (febrile seizures, familial, 8)
EXPH5 (epidermolysis bullosa, nonspecific, autosomal recessive)
SLC37A4 (glycogen storage disease ic)
TNFRSF13C (immunodeficiency, common variable, 4)
POMGNT2 (muscular dystrophy-dystroglycanopathy (congenital with brain and eye anomalies, type a, 8)
VAPB (amyotrophic lateral sclerosis 8; A type of ALS caused_by mutation located_in VAPB gene located_in chromosome 20. (Human Disease Ontology, DOID_0050752))
HSPD1 (spastic paraplegia 13, autosomal dominant)
CFTR ({pancreatitis, idiopathic})
PAX6 (cataract with late-onset corneal dystrophy)
FGA, FGB, FGG (afibrinogenemia, congenital)
GJB6 (ectodermal dysplasia 2, clouston type)
